# MSX2 (msh homeobox 2)

Organism: Homo sapiens
Source: RegNetwork

Targets (21):
- MSX1 (msh homeobox 1)
- CDH2 (cadherin 2)
- GTF2F1 (general transcription factor IIF subunit 1)
- NKX3-1 (NK3 homeobox 1)
- GTF2F2 (general transcription factor IIF subunit 2)
- BCL2 (BCL2 apoptosis regulator)
- BGLAP (bone gamma-carboxyglutamate protein)
- XRCC6 (X-ray repair cross complementing 6)
- ZBTB17 (zinc finger and BTB domain containing 17)
- ABCG2 (ATP binding cassette subfamily G member 2 (JR blood group))
- SOD1 (superoxide dismutase 1)
- MAGED1 (MAGE family member D1)
- CEBPA (CCAAT enhancer binding protein alpha)
- DLX2 (distal-less homeobox 2)
- SPEN (spen family transcriptional repressor)
- XRCC5 (X-ray repair cross complementing 5)
- DLX5 (distal-less homeobox 5)
- RUNX2 (RUNX family transcription factor 2)
- MSX2 (msh homeobox 2)
- PIAS2 (protein inhibitor of activated STAT 2)
- IBSP (integrin binding sialoprotein)
